# growth rate variant

Organism: Caenorhabditis elegans
Source: WormBase phenotype annotations
Further genes annotated only to more specific terms: 1820

The increase in size or mass of an organism over time during the lifespan of the organism or over any developmental stage(s) is not similar to that observed for control animals.

Genes whose perturbation gives this phenotype (127):
- acs-1 (Medium-chain acyl-CoA ligase ACSF2, mitochondrial): (RNAi) WBPaper00042257
- act-5 (Actin): (RNAi) WBPaper00046981
- adsl-1 (Adenylosuccinate lyase): (RNAi) WBPaper00029258
- adt-2 (A disintegrin and metalloproteinase with thrombospondin motifs adt-2;Peptidase M12B domain-containing protein): (allele) WBPaper00038069
- aex-3 (MAP kinase-activating death domain protein): (RNAi) WBPaper00040284
- arf-5 (ADP-ribosylation factor): (RNAi) WBPaper00029258
- arx-3 (Actin-related protein 2/3 complex subunit): (RNAi) WBPaper00029258
- atp-2 (ATP synthase subunit beta, mitochondrial): (RNAi) WBPaper00046981
- B0250.19 (ncRNA): (RNAi) WBPaper00046981
- B0250.7 (DUF4258 domain-containing protein): (RNAi) WBPaper00046981
- C15A11.2 (Protein PXR1-like): (RNAi) WBPaper00029258
- C16A3.11 (ncRNA): (RNAi) WBPaper00046981
- C48B6.2 (U3 small nucleolar ribonucleoprotein imp3): (RNAi) WBPaper00029258
- cap-2 (F-actin-capping protein subunit beta): (RNAi) WBPaper00029258
- cdt-1 (CDT1 Geminin-binding domain-containing protein): (RNAi) WBPaper00029258
- clec-1 (C-type lectin domain-containing protein): (RNAi) WBPaper00029258
- clk-1 (NADPH-dependent 3-demethoxyubiquinone 3-hydroxylase, mitochondrial): (allele) WB:WBVar00144863
- clk-2 (Telomere length regulation protein clk-2): (allele) WB:WBVar00241245
- col-35 (Nematode cuticle collagen N-terminal domain-containing protein): (RNAi) WBPaper00029258
- cul-6 (Cullin-6): (RNAi) WBPaper00028947
- D1007.20 (ncRNA): (RNAi) WBPaper00046981
- dhcr-7 (7-dehydrocholesterol reductase): (RNAi) WBPaper00046981
- dhs-16 (3beta-hydroxysteroid dehydrogenase dhs-16): (RNAi) WBPaper00042257
- dre-1 (F-box domain-containing protein;F-box protein dre-1): (RNAi) WBPaper00029258
- duo-1 (ubiquitinyl hydrolase 1): (RNAi) WBPaper00029258
- dyf-13 (Intraflagellar transport protein 56 homolog): (allele) WB:WBVar00089147
- eat-16 (RGS domain-containing protein;Regulator of G-protein signaling 7): (RNAi) WBPaper00040284
- eat-3 (Dynamin-like GTPase OPA1, mitochondrial): (RNAi) WBPaper00040284
- eat-5 (Innexin eat-5): (RNAi) WBPaper00040284
- eat-6 (Sodium/potassium-transporting ATPase subunit alpha): (RNAi) WBPaper00040284
- eef-2 (Elongation factor 2): (RNAi) WBPaper00046981
- eif-2Bgamma (Translation initiation factor eIF2B subunit gamma): (RNAi) WBPaper00029258
- emb-8 (NADPH--cytochrome P450 reductase): (RNAi) WBPaper00029258
- exoc-8 (Exocyst component Exo84 C-terminal domain-containing protein;PH domain-containing protein): (RNAi) WBPaper00029258
- F25H2.12 (Methyltransferase domain-containing protein): (RNAi) WBPaper00029258
- F25H2.14 (ncRNA): (RNAi) WBPaper00029258
- F26D10.24 (ncRNA): (RNAi) WBPaper00046981
- F29B9.11 (Cytochrome c oxidase polypeptide VIIc): (RNAi) WBPaper00029258
- F37A4.6 (uncharacterized protein): (RNAi) WBPaper00029258
- F44E5.1 (ATP synthase subunit e, mitochondrial): (RNAi) WBPaper00029258
- fat-6 (Delta(9)-fatty-acid desaturase fat-6): (RNAi) WBPaper00042257
- gdh-1 (Glutamate dehydrogenase): (RNAi) WBPaper00029258
- gmpr-1 (GMP reductase): (RNAi) WBPaper00029258
- gpb-2 (Guanine nucleotide-binding protein subunit beta-2): (RNAi) WBPaper00040284
- gro-1 (C2H2-type domain-containing protein): (allele) WB:WBVar00144808
- gtnt-39 (Glycosyltransferase family 92 protein): (RNAi) WBPaper00029258
- H03E18.2 (MARVEL domain-containing protein): (RNAi) WBPaper00029258
- hmgs-1 (Hydroxymethylglutaryl-CoA synthase): (RNAi) WBPaper00042257
- hpo-18 (ATP synthase subunit epsilon, mitochondrial): (RNAi) WBPaper00029258
- hsp-1 (Heat shock protein hsp-1): (RNAi) WBPaper00046981
- ifbp-1 (Interferon regulatory factor 2-binding protein 1 & 2 zinc finger domain-containing protein;Interferon regulatory factor 2-binding protein 1/2-like C3HC4 zinc finger domain-containing protein): (RNAi) WBPaper00029258
- isp-1 (Cytochrome b-c1 complex subunit Rieske, mitochondrial): (allele) WBPaper00048724
- isw-1 (Chromatin-remodeling complex ATPase chain isw-1): (RNAi) WBPaper00029258
- itr-1 (Inositol 1,4,5-trisphosphate receptor itr-1): (RNAi) WBPaper00040284
- K03B4.1 (Seryl-tRNA synthetase): (RNAi) WBPaper00029258
- K12H4.5 (uncharacterized protein): (RNAi) WBPaper00029258; (RNAi) WBPaper00042257
- kat-1 (Acetyl-CoA acetyltransferase homolog, mitochondrial): (RNAi) WBPaper00042257
- let-522 (uncharacterized protein): (RNAi) WBPaper00029258
- let-767 (Very-long-chain 3-oxooacyl-coA reductase let-767): (RNAi) WBPaper00042257
- lin-40 (DIOX_N domain-containing protein;ELM2 domain-containing protein): (RNAi) WBPaper00029258
- lpin-1 (LNS2/PITP domain-containing protein): (RNAi) WBPaper00042257
- lron-2 (Leucine-rich repeat-containing protein 15-like): (RNAi) WBPaper00029258
- mdt-10 (Mediator of RNA polymerase II transcription subunit 10): (RNAi) WBPaper00029258
- mec-7 (Tubulin beta-1 chain): (RNAi) WBPaper00029258
- metr-1 (putative methionine synthase): (allele) WBPaper00044854
- mir-353 (pre-microRNA mir-353): (RNAi) WBPaper00046981
- mrpl-23 (Large ribosomal subunit protein uL23m): (RNAi) WBPaper00029258
- mrpl-40 (Large ribosomal subunit protein mL40): (RNAi) WBPaper00029258
- mrps-9 (Small ribosomal subunit protein uS9m): (RNAi) WBPaper00029258
- nono-1 (NOPS domain-containing protein;RRM domain-containing protein): (RNAi) WBPaper00029258
- ntl-2.1 (NOT2/NOT3/NOT5 C-terminal domain-containing protein): (RNAi) WBPaper00029258
- ntl-3 (NOT2/NOT3/NOT5 C-terminal domain-containing protein;Not3 domain-containing protein): (RNAi) WBPaper00029258
- oig-3 (Ig-like domain-containing protein): (RNAi) WBPaper00029258
- osm-11 (Notch ligand osm-11): (allele) WBPaper00032102
- par-6 (Partitioning defective protein 6): (RNAi) WBPaper00029258
- pbo-4 (Na(+)/H(+) exchanger protein 7): (RNAi) WBPaper00040284
- rab-1 (RAB family): (RNAi) WBPaper00046981
- rab-5 (small monomeric GTPase): (allele) WBPaper00062455
- rbm-22 (Pre-mRNA-splicing factor RBM22): (RNAi) WBPaper00029258
- rib-2 (Exostosin-like-3 homolog): (allele) WBPaper00005733
- rpb-8 (putative DNA-directed RNA polymerases I, II, and III subunit RPABC3): (RNAi) WBPaper00029258
- rpl-10L (Large ribosomal subunit protein uL16): (RNAi) WBPaper00046981
- rpl-13 (Large ribosomal subunit protein eL13): (RNAi) WBPaper00046981
- rpl-18 (Large ribosomal subunit protein eL18): (RNAi) WBPaper00046981
- rpl-19 (Large ribosomal subunit protein eL19): (RNAi) WBPaper00046981
- rpl-24 (Large ribosomal subunit protein eL24): (RNAi) WBPaper00046981
- rpl-3 (Large ribosomal subunit protein uL3): (RNAi) WBPaper00046981
- rpl-5 (Large ribosomal subunit protein uL18): (RNAi) WBPaper00046981
- rpl-8 (Large ribosomal subunit protein uL2): (RNAi) WBPaper00046981
- rps-13 (Small ribosomal subunit protein uS15): (RNAi) WBPaper00046981
- rps-15 (Small ribosomal subunit protein uS19): (RNAi) WBPaper00046981
- rps-2 (Small ribosomal subunit protein uS5): (RNAi) WBPaper00046981
- rps-8 (Small ribosomal subunit protein eS8): (RNAi) WBPaper00046981
- rps-9 (Small ribosomal subunit protein uS4): (RNAi) WBPaper00046981
- sams-1 (putative S-adenosylmethionine synthase 1): (allele) WBPaper00044854; (RNAi) WBPaper00042257
- sams-3 (putative S-adenosylmethionine synthase 3): (RNAi) WBPaper00029258
- sig-7 (Peptidyl-prolyl cis-trans isomerase sig-7): (RNAi) WBPaper00029258
- skr-17 (Skp1-related protein): (RNAi) WBPaper00029258
- smk-1 (Serine/threonine-protein phosphatase 4 regulatory subunit 3-like central domain-containing protein): (RNAi) WBPaper00029258
- sna-2 (Small Nuclear RNA (snRNA) Associated protein): (RNAi) WBPaper00029258
- snrp-200 (U5 small nuclear ribonucleoprotein 200 kDa helicase): (RNAi) WBPaper00029258
- sorf-1 (Suppressor of organelle fusion 1): (allele) WBPaper00049116
- sorf-2 (Suppressor of organelle fusion 2): (allele) WBPaper00049116
- sphk-1 (Sphingosine kinase 1): (allele) WBPaper00064731
- stl-1 (Stomatin-like protein stl-1): (RNAi) WBPaper00029258
- T23D8.3 (Protein LTV1 homolog): (RNAi) WBPaper00029258
- T27C4.7 (ncRNA): (RNAi) WBPaper00029258
- T28D6.5 (CUB domain-containing protein): (RNAi) WBPaper00029258
- T28D6.6 (Developmentally-regulated GTP-binding protein 1;OBG-type G domain-containing protein): (RNAi) WBPaper00029258
- tag-267 (Major sperm protein): (RNAi) WBPaper00029258
- tct-1 (Translationally-controlled tumor protein homolog): (RNAi) WBPaper00029258
- tiar-1 (Cytotoxic granule-associated RNA binding protein tiar-1;RRM domain-containing protein): (RNAi) WBPaper00029258
- tir-1 (ADP-ribosyl cyclase/cyclic ADP-ribose hydrolase;NAD(+) hydrolase tir-1;Sterile alpha and TIR motif-containing protein 1): (RNAi) WBPaper00029258
- ulp-2 (Ubiquitin-like protease 2;Ubiquitin-like protease family profile domain-containing protein): (RNAi) WBPaper00029258
- unc-105 (Degenerin-like protein unc-105): (RNAi) WBPaper00040284
- unc-108 (Ras-related protein Rab-2): (RNAi) WBPaper00040284
- unc-15 (Paramyosin): (RNAi) WBPaper00029258
- unc-64 (Syntaxin-1A homolog): (RNAi) WBPaper00040284
- vab-10 (Calponin-homology (CH) domain-containing protein;GAR domain-containing protein;Microtubule-actin cross-linking factor 1;Nesprin-1;Spectrin beta chain): (RNAi) WBPaper00040284
- vab-8 (Kinesin-like protein vab-8): (RNAi) WBPaper00040284
- vha-8 (V-type proton ATPase subunit E): (RNAi) WBPaper00046981
- W05F2.4 (E3 ubiquitin-protein ligase TRIP12;SH2 domain-containing protein;uncharacterized protein): (RNAi) WBPaper00029258
- wrn-1 (ATP-dependent helicase wrn-1): (RNAi) WBPaper00024206
- Y38E10A.24 (Complex I-B12): (RNAi) WBPaper00029258
- Y46G5A.t1 (tRNA-Arg): (RNAi) WBPaper00029258
- Y95D11A.1 (Large ribosomal subunit protein mL52): (RNAi) WBPaper00029258
- zfp-2 (Zinc finger protein zfp-2): (RNAi) WBPaper00029258

Identifier: WBPhenotype:0000676
Parent terms: is a growth variant
Child terms with annotated genes: slow growth (1891); larval growth slow (10)
